# CP-105696

Organism: Homo sapiens
Source: DSigDB
Evidence: PubChem bioassay activity

Targets (2):
- NFE2L2 (NFE2 like bZIP transcription factor 2): Ratio Potency (uM) 18.2498 uM
- NR3C1 (nuclear receptor subfamily 3 group C member 1): Potency 43.6412 uM
